peptide noradrenalinyltransferase activity
Homo sapiens, Gene Ontology annotations

Catalysis of the reaction: (R)-noradrenaline + L-glutaminyl-[protein] = 5-(R)-noradrenalinyl-L-glutamyl-[protein] + NH4+.

Identifier: GO:0120298
Parent terms: is a acyltransferase activity, transferring groups other than amino-acyl groups
Aspect: molecular function
Evidence codes: IEA electronic annotation; ISS sequence or structural similarity

Genes annotated directly (1):
- TGM2 (transglutaminase 2): enables, ISS; IEA
